# intermediate stratum of r6BL

Organism: Mus musculus
Source: Enrichr library Allen Brain Atlas
Set type: genes expressed above or below the brain average in a brain structure
Resource: http://www.brain-map.org/

Up-regulated or higher (301):
Abca13, Abhd10, Abraxas2, Acad11, Acad8, Adamtsl4, Agpat3, Agr2, Aicda, Aldh1a3, Aldoc, Ampd2, Ankrd28, Apcs, Apobr, Apol6, Armcx5, Art3, Artn, Asb14, Atp1b4, Atp8b1, Awat1, Bcar1, Bcl2,
Bcl2l14, Bend3, Bhmt2, Blmh, Bola1, Bpifb1, Btd, C16ORF58, C16ORF62, C1ORF68, C20ORF173, C4ORF19, C8ORF74, C9ORF43, Capza3, Catsper2, Cavin4, Ccdc154, Ccdc39, Ccnh, Ccno, Cct8, Cd83, Cdc50b, Cebpg,
Chrna1, Chrnb3, Ckap2l, Cldn17, Cldn22, Clec4d, Cpap, Crat, Crbn, Creb1, Crygs, Csgalnact2, Cstb, Cyp7a1, Cyth2, Cyth4, Dars2, Dcdc5, Dcun1d1, Ddx11, Cr2, Dis3l, Dmbx1, Dnajc5b, Dnajc5g,
Dsc2, Dtd1, Ehf, Elf4, Enpp4, Enpp6, Entpd3, Eppin, ERVFRD-1, Esrrb, Esyt1, Etv3, F11, Fam111a, Fam162a, Fam170b, Fam81b, Fan1, Fastkd3, Fbxo33, Fcho2, Fgf20, Foxf1, Foxj3, Gab1,
Gabpa, Galntl5, Gas2l1, Get1, Ghrh, Gjb1, Gkap1, Glrx3, Gmps, Gpc2, Gpr37, Gtf3a, H3c8, Hapln2, Hectd3, Hmx1, Hmx3, Hnf1a, Hpx, Ifngr1, Il4, Il7r, Ing1, Ints4, Iqch,
Isca2, Itga2, Jak3, Kat5, Kcns3, Kdm5d, KIAA0391, KIAA1324L, Kiss1, Klf1, Klhdc7a, Klhdc9, Lats1, Lcn9, Lipt2, LOC100505478, Lrrc27, Lrriq4, Lta4h, Lypd4, Mast4, Mavs, Mb, Mbtps2, Mettl15,
Mgat4b, Mill2, Minar1, Mob3b, Mospd3, Mrgprf, Mrpl22, Msgn1, Mybl2, Myh7, Myo1d, Napsa, Ndst2, Ninl, Nkrf, Nmrk1, Nobox, Nodal, Nrg3, Nsmaf, Nsun6, Nudt15, Ofd1, Olig3, Onecut2,
Or8d4, Otx1, Pard6g, Parp16, Patl2, Pax8, Pcdhb1, Pheta2, Phf20, Phospho2, Phox2a, Pkd2l1, Pla2g4a, Plaat5, Plac8, Plcd4, Plxna3, Pofut2, Ppcs, Ppip5k2, Ppy, Prkaa1, Prodh2, Psapl1, Ptprt,
Qrsl1, Rapsn, Rasgrp3, Recql4, Rel, Rem1, Rhag, Rhoq, Rida, Rnd2, Rnf128, Rnf222, Rpl3l, S100a16, S1pr4, Sap30l, Scaper, Sdr39u1, Senp8, Serac1, Sfxn5, She, Skp2, Slc16a12, Slc1a7,
Slc24a1, Slc35b3, Slc38a4, Slc4a8, Slc6a9, Slco2b1, Snrpd3, Snta1, Spmap2, Spn, Spsb1, Srp68, St8sia4, Stat1, Stx17, Sv2c, Syce2, Syt3, Taar5, Tarm1, Tas2r138, TAS2R7, Tbata, Tbc1d15, Tbxas1,
Tc2n, Tcf19, Tcirg1, Tfr2, Tgif1, Thrsp, Thtpa, Thumpd2, Tjp3, Tm9sf4, Tmc4, Tmem132c, Tmem192, Tmem61, Tmtc3, Tnni3k, Tonsl, Top3a, Traf3, Traf7, Trim8, Trmu, Trpv1, Tshb, Tspan32,
Ttbk2, Ttc38, Ttc9c, Tyw3, Ube2v2, Ube3c, Ucp3, Ufc1, Usp39, Usp49, Vegfd, Vsx2, Wnt4, Xirp1, Xpnpep2, Yars1, Zcwpw1, Zfp112, Zfp2, Zfp3, Zfp319, Zfp341, Zfp638, Zfp654, Zfx,
Zkscan2

Down-regulated or lower (300):
Aadac Acss1 Actbl2 Adsl Afm Agpat1 Aida Alg3 Alkbh7 Ambn Amn Angel1 Ano2 Ap1s2 Apobec4 Apof As3mt Asrgl1 Astn1 Atf7ip Atp7a Aup1 B3gnt3 Baz1b Bhlha15
Bspry Btg3 C10ORF32 C10ORF90 C12ORF71 C16ORF46 C19ORF25 C1ORF56 C1qtnf2 C2ORF49 C2ORF70 C3ORF70 C6ORF165 Cacng3 Camk2a Casp8 Catsperg2 Ccl1 Ccnl2 Cd177 Cdca5 Cep57l1 Cfi Ciao3 CMTM2
Cnfn Cnga2 Coro1a Cpt1b Creb3l4 Ctla4 Ctxn1 Cul7 Cxcl17 CYP2C8 Cyria Dclre1b Dcxr Dnaaf4 Doc2b Dynlt4 Ebp Eef2kmt Egfr Ehd2 Eif4ebp1 Eif4ebp2 Emcn Epha2 Epor
Epyc Exoc6 Eya1 Fam133b Fam161b Fam32a Fam89a Fbxo48 Fbxo6 Fcmr Fcrl1 Ffar3 Fgd6 Foxh1 Foxo1 Frmd6 Frmpd2 FUT10 Gal3st3 Gata2 Gdf6 Gfpt2 Gin1 Gpr132 Gpr146
Gpr3 Gpr39 Gpx7 Gucy2c Hc Herc6 Higd1c Hilpda Htr6 Icos Id4 Ifrd2 Igfbp5 Igsf9 Inpp1 Iqcf5 Itk Kcne5 Kcnk5 Kcnu1 Kctd13 Kif11 Klhl31 Kmo Krt8
Lect2 Lhx6 Lpo Lrg1 Lrrc2 Lrrc40 Lsm1 Lsm2 Lsm6 Lyrm2 Lysmd3 Mageh1 Matn4 Mbl2 Mcoln2 Mei4 Metap2 Mfap2 Mfap3 Mfap5 Mis12 Mmp13 Mmp14 Mmp8 Mgat1
Mpp3 Mrc1 Mri1 Ms4a2 Mtx1 Muc13 Mybph Mynn Naa35 Nckap1l Ndufb11 Nemp1 Nemp2 Neto2 Neurl3 Nfu1 Niban2 Nkd1 Nop16 Nrap Nup210l Nup50 Nup88 Opn4 Or10s1
OR11L1 Or1q1 Or4b1 Or56a3 Or5ar1 Or5i1 Orc5 Osgep Pank3 Pcdhgb5 Pcdhgb6 Pck1 Pck2 Pdc Pdcd1lg2 Pde6a Pik3r6 Pirb Pitx2 Pla2g10 Pla2g1b Pla2g2f Pla2g3 Pla2r1 Plac1
Plek2 Plekhf1 Plxnc1 Pogk Polr1g Polr2d Polr3f Ppp1r42 Prdx6 Prnd Prr11 Prrc1 Psmb8 Ptk2 Ptpn13 Rad9b Rasl11a Rassf9 Rbm4b Rbmx2 Rbp3 Rbpms Rcc1 Rcc1l Rcn3
Rgmb Ripk1 Rlbp1 Rnase4 Rpe Rs1 SAA2-SAA4 Samd3 Sds Scarf1 Scn5a Sdc4 Sdhaf4 Septin12 Serpina10 Setdb2 Sgce Sh3bp2 Sirpb1a Sirt6 Slc17a4 Slc25a18 Slc25a38 Slc3a1 Slc47a1
Slc4a1ap Slc66a1 Slc7a11 Snx11 Socs6 Spag8 Spata4 Spmip8 Spp2 Spsb2 St14 St8sia6 Stat5b Sypl2 Sytl4 Tbc1d10a Tinagl1 Tm4sf4 Tmc8 Tmem144 Tmem150b Tmem213 Tmem239 Tnfrsf13c Tpd52l1
Tram1 Trappc9 Troap Ttc13 Ttc22 Ttc8 Ttll3 Twsg1 Ucp2 Uhrf1 Usp26 Utp23 Vegfa Vps50 Wdr38 Wdr64 Wfdc5 Xpo1 Xrcc4 Zfp422 Zfp57 Zmynd11 ZNF14 ZNF184 Zswim1
